Organism: Homo sapiens
Source: Harmonizome dataset TISSUES Text-mining Tissue Protein Expression Evidence Scores
Set type: tissue
Association: protein-tissue associations from automated text-mining of biomedical literature
Measurement: association by text-mining

Genes (168):
ADAM33, TAC1, PPP1R14A, MYLK, EDN1, IL13, MME, EDNRA, TACR2, STAT6, NPS, PTGDS, ARPC5L, VIP, KPNA4, KNG1, ADCY6, CALCA, SCN9A, PDE4A, ADRB2, CLCN4, KCNA5, TBXA2R, CSN3,
NOSIP, CALR, EDN3, ARPC5, AASDHPPT, CCL11, MYH11, ADORA2B, RGS5, KCNN4, LTC4S, KPNA3, CMA1, KCNMB1, ORAI1, F2RL1, TACR1, ARPC2, ACHE, STIM1, KCNMA1, NEUROD1, C3AR1, HBE1, CYSLTR2,
LSM1, IL1B, CXCL5, MYL9, GRP, TAGLN, TNF, FRK, EDNRB, PCLAF, MBTPS1, EIF4E, CTF1, CYP2J2, IL4, CKLF, JAK1, CLCN1, CLCN2, TGFB1, PDE1C, HRH2, CLCN6, CLNK, PDGFRA,
TP63, EIF2B5, ADGRL4, CCL7, TYK2, RND3, ADCY2, CYSLTR1, CAV1, NPY, PTGS2, NKX2-1, LAMB2, TRPC1, C5AR1, EHF, ITPR1, HRH1, ELF5, HES1, CCL26, FOXF1, BCHE, CASQ1, ELOVL6,
CASQ2, PTGS1, NPSR1, GPR135, RNASE3, SLC8A1, CLCN5, ILK, ACTB, CEBPE, JAK3, KCNJ4, TRPC7, PI3, TSLP, MMP12, ADGRE5, CCL24, CCN2, MYLK3, CALM3, CALM2, ADCY3, CALM1, ROS1,
PTPRN2, PDIA3, PCNA, SNRNP70, NRF1, CLCN3, TBXAS1, S1PR3, RFC2, KLF5, PDGFC, S1PR2, SUMF2, IL16, CCL5, CYP24A1, RGS4, GAPDH, ANO1, PDGFA, RACK1, CCL13, TLR3, IL6, HMGCR,
FGF2, NTF3, KCNJ2, FKBP1A, ZHX2, CCL8, SCN3A, NR3C1, MAP2K1, ITPR3, TPI1, RTN4, FBL, CEBPD, PTAFR, CXCL8, RIGI, KAT5

Gene list: bronchial smooth muscle
Smooth muscle that is present continuously around the bronchi. (BRENDA Tissue and Enzyme Source Ontology, BTO_0004401)
